# very long-chain fatty acid biosynthetic process

Organism: Candida albicans SC5314
Source: Gene Ontology annotations
Aspect: biological process
Evidence codes: IBA biological aspect of ancestor

The chemical reactions and pathways resulting in the formation of a very long-chain fatty acid. A very long-chain fatty acid has an aliphatic tail containing more than 22 carbons.

Genes annotated directly: involved in, IBA (7):
- CAALFM_C305280CA (uncharacterized protein)
- CAALFM_C703040WA (uncharacterized protein)
- CAALFM_C703050WA (enoyl-CoA hydratase)
- CAALFM_CR05140WA (uncharacterized protein)
- FEN1 (fatty acid elongase)
- FEN12 (fatty acid elongase)
- TSC13

Identifier: GO:0042761
Synonyms: very-long-chain fatty acid anabolism; very-long-chain fatty acid biosynthesis; very-long-chain fatty acid biosynthetic process; very-long-chain fatty acid formation; very-long-chain fatty acid synthesis
Parent terms: is a very long-chain fatty acid metabolic process; is a fatty acid biosynthetic process
